Organism: Dictyostelium discoideum
Source: Gene Ontology annotations
Aspect: biological process
Evidence codes: IBA biological aspect of ancestor; ISS sequence or structural similarity

Genes annotated directly (1):
- lkhA (leukotriene A4 hydrolase): involved in, ISS

Genes annotated directly: involved in, IBA (6):
DDB_G0273419 DDB_G0273539 DDB_G0285823 DDB_G0287851 psaA psaB

GO term: peptide catabolic process
The chemical reactions and pathways resulting in the breakdown of peptides, compounds of 2 or more (but usually less than 100) amino acids where the alpha carboxyl group of one is bound to the alpha amino group of another.
Identifier: GO:0043171
Synonyms: peptide breakdown; peptide catabolism; peptide degradation
Parent terms: is a peptide metabolic process; is a catabolic process
